Gene list: Bare lymphocyte syndrome
Species: Homo sapiens
Database: Enrichr library Rare Diseases GeneRIF Gene Lists
Set type: genes associated with a disease
Resource: https://www.ncbi.nlm.nih.gov/gene/about-generif

Genes (293):
ABCB1, ABCB5, ABCG2, ABL1, ACKR3, ACTN4, ADA, ADA2, ADORA2B, AGBL2, AICDA, AIRE, AK2, AKT1, ALDH1A1, ANKRA2, ANXA2, APBB1IP, APP, AR, ARNT, ATM, ATR, BCL2, BIRC2,
BIRC3, BMI1, BMP4, BRD2, BSG, BTK, C1QBP, CAMP, CARD11, CASP8, CASP9, CCAR1, CCKBR, CCN1, CCND1, CD27, CD34, CD3D, CD3E, CD3G, CD40LG, CD70, CDC42, CDH1, CDH2,
CDH3, CDKN1A, CHD7, CIITA, CLEC12A, CNTRL, CORO1A, CR1, CREB1, CSF2, CST3, CSTB, CTNNB1, CTSB, CXADR, CXCL10, CXCL12, CXCR2, CXCR4, CYBB, CYP1A1, CYP1A2, CYP2J2, DCLRE1C, DDX43,
DKK3, DNM2, DOCK2, DOCK8, DPP4, EGF, EGFR, EMP2, ENTPD1, EPAS1, EPG5, ERBB2, ESR1, EXTL3, EZH2, F9, FAM107A, FAS, FASLG, FCGR2B, FGF7, FGFR1, FLT3, FLT3LG, FNBP1,
FOXN1, FOXP3, GFAP, GHR, GPC3, H2AX, HIF1A, HLA-A, HLA-DPB1, IDO1, IFNG, IFNGR1, IGF1, IHH, IKBKB, IKBKG, IKZF1, IL10, IL15RA, IL17RA, IL1B, IL1RN, IL2, IL21, IL21R,
IL22, IL2RA, IL2RB, IL2RG, IL3, IL6, IL7, IL7R, IRF1, IRF7, IRF8, ITGAV, ITGB1, ITGB3, JAK2, JAK3, JUN, KITLG, KLF4, KLK6, KLRK1, L1CAM, LAT, LGALS3, LIG4,
LILRB4, LRBA, LRP5, LTF, MALT1, MAPK11, MAPK14, MCAM, MCM8, MCOLN1, MDM2, MECP2, METAP2, MICA, MIR101-1, MIR1231, MIR155, MIR17, MIR17HG, MIR21, MIR34A, MMP1, MMP13, MMP2, MPL,
MT1A, MTHFD1, MTOR, MYC, NCR3, NFAT5, NFKB1, NFKB2, NHEJ1, NNMT, NOLC1, NOTCH1, NOTCH2, NR4A2, NSMCE3, NT5E, NTRK2, NTS, ORAI1, PAK1, PAX1, PDCD6IP, PECAM1, PGM3, PIK3CG,
PLA2G7, PLAU, PLAUR, PNP, PODXL, POU1F1, POU5F1, PPARG, PRKCD, PRKDC, PROC, PROM1, PTEN, PTK2, PTN, PTPRC, PTTG1, RAD54L, RAG1, RAG2, RARA, RASGRP3, RASSF4, RASSF8, REG3A,
RELA, RFX5, RFXANK, RFXAP, RHOC, RMRP, RORC, RUNX1, RUNX3, S100A4, SEC11A, SH2D1A, SKIC3, SLC35C1, SLC38A3, SMPD3, SNAI1, SOCS1, SOX1, SOX17, SP110, SPHK1, SPRR1B, SRGN, ST8SIA1,
STAT1, STAT3, STIM1, STMN1, SYK, TAP2, TAPBP, TBX21, TEK, TERT, TFRC, TGFA, TGFB1, TGFBR1, THBS1, THY1, TLR2, TLR3, TNF, TNFRSF10B, TNFRSF11B, TNFRSF13B, TNFRSF6B, TNFSF10, TNFSF11,
TP53, TP63, TPP2, TRAF2, TRAF6, TRB, TTC7A, UBD, UNC119, UNG, VEGFA, VTN, WAS, WIPF1, WNT3, XIAP, XRCC4, ZAP70
